Organism: Rattus norvegicus
Source: NCI-Nature Pathway Interaction Database, Enrichment Map gene sets
Note: members projected from human orthologs

Genes (59):
Adcy1, Adcy2, Adcy3, Adcy4, Adcy5, Adcy6, Adcy7, Adcy8, Adra1b, Akt1, Arhgef1, Bcar1, Casp3, Crk, Egfr, Fos, Gab1, Gna11, Gna12, Gna13, Gna14, Gna15, Gnai1, Gnai2, Gnai3,
Gnao1, Gnaq, Gnaz, Gnb1, Gsk3b, Hbegf, Hras, Jun, Lpar1, Lpar2, Lpar3, Lpar4, Lyn, Mmp2, Mmp9, Nfkb1, Nfkbia, Nherf2, Pik3cb, Pik3r1, Plcb3, Plcg1, Pld2, Prkcd, Prkce,
Prkd1, Ptk2, Ptk2b, Pxn, Rac1, Rela, Rhoa, Src, Tiam1

Pathway: LPA receptor mediated events
